Disease: Paraneoplastic Syndromes
Species: Rattus norvegicus
Database: Rat Genome Database disease ontology annotations
Description: In patients with neoplastic diseases a wide variety of clinical pictures which are indirect and usually remote effects produced by tumor cell metabolites or other products.
Identifier: DOID:9007199
Synonyms: Paraneoplastic Syndrome
Parent terms: is a disease of cellular proliferation; is a syndrome
Child terms with annotated genes: Nervous System Paraneoplastic Syndromes (24); Ocular Paraneoplastic Syndromes (1); Paraneoplastic Endocrine Syndromes (4)
Evidence codes: ISO sequence orthology

Genes annotated directly (1):
- Epo (erythropoietin): ISO from CTD PMID:10713657

Further genes annotated to more specific terms (28):
Alb, Aqp4, Cacna1a, Cacna1b, Cd59b, Cd59b<em1Ask>, Chi3l1, Chia, Chit1, Chrm1, Egf, Gfap, Hspa8, Igf1r, Il21, Il6, Mbp, Mmp9, Mog, Ndufa8, Nefh, Nefl, Pomc, RT1-Bb, RT1-Db1,
S100b, Scnn1b, Vps37a
